Organism: Homo sapiens
Source: Enrichr library Rummagene kinases
Set type: gene sets mined from supplementary tables of open-access papers
Resource: https://rummagene.com/

Genes (73):
- ADRM1 (ADRM1 26S proteasome ubiquitin receptor)
- ALMS1 (ALMS1 centrosome and basal body associated protein)
- APEX1 (apurinic/apyrimidinic endodeoxyribonuclease 1)
- BIRC2 (baculoviral IAP repeat containing 2)
- BIRC8 (baculoviral IAP repeat containing 8)
- BTAF1 (B-TFIID TATA-box binding protein associated factor 1)
- CCAR1 (cell division cycle and apoptosis regulator 1)
- CCDC88A (coiled-coil and HOOK domain protein 88A)
- CDC37 (cell division cycle 37, HSP90 cochaperone)
- CHERP (calcium homeostasis endoplasmic reticulum protein)
- CKAP5 (cytoskeleton associated protein 5)
- CMC2 (C-X9-C motif containing 2)
- CPSF1 (cleavage and polyadenylation specific factor 1)
- CPSF2 (cleavage and polyadenylation specific factor 2)
- DDX50 (DExD-box helicase 50)
- DMPK (DM1 protein kinase)
- DPM1 (dolichyl-phosphate mannosyltransferase subunit 1, catalytic)
- DSG1 (desmoglein 1)
- E2F7 (E2F transcription factor 7)
- GLRX5 (glutaredoxin 5)
- GLYR1 (glyoxylate reductase 1 homolog)
- HAX1 (HCLS1 associated protein X-1)
- HSPB1 (heat shock protein family B (small) member 1)
- JAK1 (Janus kinase 1)
- KPRP (keratinocyte proline rich protein)
- LATS1 (large tumor suppressor kinase 1)
- LMNA (lamin A/C)
- LOXL4 (lysyl oxidase like 4)
- MAP1B (microtubule associated protein 1B)
- MGP (matrix Gla protein)
- MLF2 (myeloid leukemia factor 2)
- MOB1A (MOB kinase activator 1A)
- MTA2 (metastasis associated 1 family member 2)
- MVP (major vault protein)
- MYF6 (myogenic factor 6)
- MYL1 (myosin light chain 1)
- MYO1B (myosin IB)
- NOL9 (nucleolar protein 9)
- NOP58 (NOP58 ribonucleoprotein)
- OGT (O-linked N-acetylglucosamine (GlcNAc) transferase)
- OTUD4 (OTU deubiquitinase 4)
- PHF5A (PHD finger protein 5A)
- PKP1 (plakophilin 1)
- PLEC (plectin)
- PPIL4 (peptidylprolyl isomerase like 4)
- PPM1B (protein phosphatase, Mg2+/Mn2+ dependent 1B)
- PSMD8 (proteasome 26S subunit, non-ATPase 8)
- RBM17 (RNA binding motif protein 17)
- RBM6 (RNA binding motif protein 6)
- RCN2 (reticulocalbin 2)
- RIF1 (replication timing regulatory factor 1)
- RIOK1 (RIO kinase 1)
- SAP18 (Sin3A associated protein 18)
- SF3B5 (splicing factor 3b subunit 5)
- SF3B6 (splicing factor 3b subunit 6)
- SFXN3 (sideroflexin 3)
- SLC25A10 (solute carrier family 25 member 10)
- SLTM (SAFB like transcription modulator)
- SRRM2 (serine/arginine repetitive matrix 2)
- SUN2 (Sad1 and UNC84 domain containing 2)
- SVIL (supervillin)
- TAB1 (TGF-beta activated kinase 1 (MAP3K7) binding protein 1)
- TAB3 (TGF-beta activated kinase 1 (MAP3K7) binding protein 3)
- TAF12 (TATA-box binding protein associated factor 12)
- TAF15 (TATA-box binding protein associated factor 15)
- TECR (trans-2,3-enoyl-CoA reductase)
- TET2 (tet methylcytosine dioxygenase 2)
- TIMM13 (translocase of inner mitochondrial membrane 13)
- TRAF1 (TNF receptor associated factor 1)
- TRAF2 (TNF receptor associated factor 2)
- U2SURP (U2 snRNP associated SURP domain containing)
- VDAC2 (voltage dependent anion channel 2)
- XIAP (X-linked inhibitor of apoptosis)

Set: PMC9360443-41419 2022 5147 MOESM5 ESM.xlsx-SPECIFIC LATS1 SMAC 1A-Gene Name LATS1
Study: PMC9360443
